# LINC00492

Organism: Homo sapiens
Source: Enrichr library lncHUB lncRNA Co-Expression
Set type: genes whose expression correlates most with the named gene across public RNA-seq samples
Resource: https://amp.pharm.mssm.edu/lnchub/

Genes (100):
- A2ML1 (alpha-2-macroglobulin like 1)
- ACER1 (alkaline ceramidase 1)
- ALOX12 (arachidonate 12-lipoxygenase, 12S type)
- ANKRD31 (ankyrin repeat domain 31)
- BSCL2 (BSCL2 lipid droplet biogenesis associated, seipin)
- C4orf50 (chromosome 4 open reading frame 50)
- CAPNS2 (calpain small subunit 2)
- CCDC184 (coiled-coil domain containing 184)
- CDK5R2 (cyclin dependent kinase 5 regulatory subunit 2)
- CHGA (chromogranin A)
- CHRNA3 (cholinergic receptor nicotinic alpha 3 subunit)
- CIART (circadian associated repressor of transcription)
- CIMAP2 (ciliary microtubule associated protein 2)
- CLDN17 (claudin 17)
- CNFN (cornifelin)
- COX4I2 (cytochrome c oxidase subunit 4I2)
- COX7A1 (cytochrome c oxidase subunit 7A1)
- CRCT1 (cysteine rich C-terminal 1)
- CRNN (cornulin)
- CRYBG2 (crystallin beta-gamma domain containing 2)
- CSTA (cystatin A)
- CSTB (cystatin B)
- CYSRT1 (cysteine rich tail 1)
- DBH (dopamine beta-hydroxylase)
- DLK1 (delta like non-canonical Notch ligand 1)
- DUSP26 (dual specificity phosphatase 26)
- DYNAP (dynactin associated protein)
- EEF1A2 (eukaryotic translation elongation factor 1 alpha 2)
- EGFLAM (EGF like, fibronectin type III and laminin G domains)
- ENDOU (endonuclease, poly(U) specific)
- FAM162B (family with sequence similarity 162 member B)
- FAM25A (family with sequence similarity 25 member A)
- FAM25C (family with sequence similarity 25 member C)
- FAM25G (family with sequence similarity 25 member G)
- FIMP1 (fertilization-influencing membrane protein 1)
- GBP6 (guanylate binding protein family member 6)
- GNG3 (G protein subunit gamma 3)
- HAND2 (heart and neural crest derivatives expressed 2)
- HNRNPUL2-BSCL2 (HNRNPUL2-BSCL2 readthrough (NMD candidate))
- IL1RN (interleukin 1 receptor antagonist)
- IL36A (interleukin 36 alpha)
- INSM2 (INSM transcriptional repressor 2)
- IVL (involucrin)
- KLK13 (kallikrein related peptidase 13)
- KRT13 (keratin 13)
- KRT3 (keratin 3)
- KRT36 (keratin 36)
- KRT4 (keratin 4)
- KRT76 (keratin 76)
- KRT78 (keratin 78)
- KRT84 (keratin 84)
- KRTAP3-2 (keratin associated protein 3-2)
- LIN7B (lin-7 cell polarity scaffold B)
- MAB21L1 (mab-21 like 1)
- MAL (mal, T cell differentiation protein (MAL blood group))
- MATN1 (matrilin 1)
- MUC21 (mucin 21, cell surface associated)
- PCBP3 (poly(rC) binding protein 3)
- PENK (proenkephalin)
- PPFIA3 (PPFI scaffold protein A3)
- PPP1R17 (protein phosphatase 1 regulatory subunit 17)
- PRLHR (prolactin releasing hormone receptor)
- PRSS27 (serine protease 27)
- PTPRN (protein tyrosine phosphatase receptor type N)
- RAET1E (retinoic acid early transcript 1E)
- RHCG (Rh family C glycoprotein)
- RIPPLY2 (ripply transcriptional repressor 2)
- RNASE7 (ribonuclease A family member 7)
- RNF222 (ring finger protein 222)
- RNF225 (ring finger protein 225)
- RPTN (repetin)
- S100A14 (S100 calcium binding protein A14)
- SBSN (suprabasin)
- SCEL (sciellin)
- SHF (Src homology 2 domain containing F)
- SLC18A2 (solute carrier family 18 member A2)
- SLC35D3 (solute carrier family 35 member D3)
- SLURP1 (secreted LY6/PLAUR domain containing 1)
- SPINK5 (serine peptidase inhibitor Kazal type 5)
- SPINK7 (serine peptidase inhibitor Kazal type 7)
- SPRR1A (small proline rich protein 1A)
- SPRR2A (small proline rich protein 2A)
- SPRR2B (small proline rich protein 2B)
- SPRR2D (small proline rich protein 2D)
- SPRR2E (small proline rich protein 2E)
- SPRR3 (small proline rich protein 3)
- SULT2B1 (sulfotransferase family 2B member 1)
- SYT4 (synaptotagmin 4)
- TEX101 (testis expressed 101)
- TGM1 (transglutaminase 1)
- TGM3 (transglutaminase 3)
- TGM5 (transglutaminase 5)
- TH (tyrosine hydroxylase)
- TLX2 (T cell leukemia homeobox 2)
- TMEM40 (transmembrane protein 40)
- TMPRSS11B (transmembrane serine protease 11B)
- USH1G (USH1 protein network component sans)
- VSIG10L (V-set and immunoglobulin domain containing 10 like)
- ZNF185 (zinc finger protein 185 with LIM domain)
- ZNF750 (zinc finger protein 750)
